Pathway: Fosphenytoin (Antiarrhythmic) Action Pathway
Species: Homo sapiens
Database: PathWhiz, Enrichment Map gene sets
Identifier: PW000379

Genes (47):
ABCC8, ABCC9, ADRB1, ALG10B, ATP1A1, ATP1A2, ATP1A3, ATP1A4, ATP1B1, ATP1B2, ATP1B3, ATP1B4, ATP2A2, CACNA1C, CACNA1G, CACNA1H, CACNA2D2, CACNB1, CHRM2, DLG1, FXYD2, HCN4, KCNA5, KCND3, KCNE1,
KCNE2, KCNH2, KCNIP2, KCNJ11, KCNJ2, KCNJ3, KCNJ4, KCNJ5, KCNJ8, KCNK1, KCNQ1, PLN, PRKACA, PRKAR1A, RYR2, SCN5A, SLC8A1, SNTA1, SNTB1, SNTB2, TPM1, TPM2
